microRNA set: NONHSAG045405
Species: Homo sapiens
Database: miEAA, NPInter mature

microRNAs (12):
- hsa-miR-21-3p
- hsa-miR-22-3p
- hsa-miR-27b-3p
- hsa-miR-320b
- hsa-miR-320c
- hsa-miR-320d
- hsa-miR-342-3p
- hsa-miR-379-3p
- hsa-miR-4429
- hsa-miR-495-3p
- hsa-miR-5688
- hsa-miR-590-3p
